PMC5668291-41598 2017 14568 MOESM3 ESM.xls-Lce Vs Lco Down-Regulated Genes-Gene
Homo sapiens, Enrichr library Rummagene signatures

Study: PMC5668291
Set type: gene sets mined from supplementary tables of open-access papers
Resource: https://rummagene.com/

Labelled down (212):
ABCG2, ACE2, ADAM23, ADAMTS2, ADCY1, ADGRF1, ADRA1A, AMN, ANKH, ANPEP, ANXA8, ANXA8L1, ART4, ASS1, ATF3, B3GALT2, B3GNT3, BAIAP2, BAMBI, BNIP5, BPIFB2, BTNL2, CA4, CA7, CACNA1G,
CACNA2D1, CAMK1D, CAPSL, CD209, CD248, CDHR1, CDHR2, CDO1, CLDN10, CLDN4, CLDN8, CLIC5, CNDP1, COL6A3, COL8A1, CSDC2, CYP1A1, CYP26B1, CYP2B6, CYP2W1, CYP4B1, DACT2, DAO, DES, DPEP1,
DPPA2, EDN3, EFEMP1, EGFLAM, ENDOD1, ENPP1, ENTPD8, EPHA3, FABP6, FAM131C, FAM171A1, FAM43B, FBN1, FBN2, FGFBP1, FN1, FNDC1, FOXA2, FRMD4B, FRZB, GALNT18, GCOM1, GDPD2, GGT1, GGT2P,
GGT3P, GGTLC1, GGTLC2, GGTLC3, GLB1L2, GLP2R, GNA14, GUCA2A, GUCY1A2, HEPACAM2, HMGCS2, HOXA11, HOXB13, HOXD13, HOXD3, HOXD4, HOXD8, HSH2D, HSPA12A, ID4, IFI44, IFIT1, IFIT1B, IFIT3, IFNG,
IGF1, IGSF23, ISG15, IYD, KCNE3, KCNIP2, KIAA1549, KIFC2, KLHDC7A, KLHL29, LAMC3, LRRN3, LUM, LYVE1, MAMDC2, MEP1B, MIER3, MLC1, MMRN1, MS4A12, MSLN, MSMB, MST1, MST1L, MX1,
MX2, MYZAP, NEFL, NHS, NKX3-2, NMT2, NRXN2, NYAP1, OAS2, OASL, OGN, P3H2, PADI2, PAX5, PCDH17, PCK1, PDGFRA, PGLYRP2, PGLYRP3, PGLYRP4, PIEZO2, PLCE1, PLEKHB1, PLEKHG6, POLR2M,
PRKG1, PROC, PROX1, PTPRR, PTX3, PYY, PYY3, RAI14, RERG, RETNLB, RETREG1, RGS4, RGS5, RHBDL2, RIGI, RNF152, RSAD2, S100A1, SCNN1A, SDK2, SFRP5, SGK1, SHISA2, SLC13A1, SLC16A14,
SLC16A3, SLC19A3, SLC28A3, SLC2A10, SLC2A13, SLC35F2, SLC38A11, SLC45A4, SLC52A3, SLC5A3, SLC5A8, SLC5A9, SLITRK6, SLPI, SMPDL3B, SNPH, ST6GAL2, TENT5A, TFCP2L1, TM4SF20, TM6SF1, TMCC3, TMEM140, TMEM236, TNFRSF21,
TPPP3, TRAK1, TSKU, TTLL6, UPK1B, VASH2, VPS37D, WNT5A, WWC2, XAF1, XPR1, ZNF536
